Organism: Mus musculus
Source: MSigDB 2026.2.Mm, GO biological process

Members (24):
- Ccdc18 (coiled-coil domain containing 18)
- Fam83a
- Ghrl (ghrelin)
- Inhbe (inhibin beta-E)
- Klf7 (Kruppel-like transcription factor 7 (ubiquitous))
- Lmna (lamin A)
- Lpl (lipoprotein lipase)
- Mir103-1 (microRNA 103-1)
- Mir103-2 (microRNA 103-2)
- Mir143 (microRNA 143)
- Ncoa1 (nuclear receptor coactivator 1)
- Ncoa2 (nuclear receptor coactivator 2)
- Nr1h4 (nuclear receptor subfamily 1, group H, member 4)
- Nsrp1 (nuclear speckle regulatory protein 1)
- Parp1 (poly (ADP-ribose) polymerase family, member 1)
- Plaat3 (phospholipase A and acyltransferase 3)
- Pou4f2 (POU domain, class 4, transcription factor 2)
- Pparg (peroxisome proliferator activated receptor gamma)
- Prkaa1 (protein kinase, AMP-activated, alpha 1 catalytic subunit)
- Sh3pxd2b (SH3 and PX domains 2B)
- Sirt1 (sirtuin 1)
- Sorl1 (sortilin-related receptor, LDLR class A repeats-containing)
- Spi1 (Spi-1 proto-oncogene)
- Trpm4 (transient receptor potential cation channel, subfamily M, member 4)

Gene set: GOBP_REGULATION_OF_ADIPOSE_TISSUE_DEVELOPMENT
regulation of adipose tissue development
Exact source: GO:1904177
